Relations of Homo sapiens LENG9 in curated interaction databases, through Pathway Commons

LENG9 interacts with AR (BIND) [PMID 16137620]; ATF2 (BIND) [PMID 15546613]; B4GALT2 (BioGRID) [PMID 33961781]; BLVRA (BIND) [PMID 16137620]; CARM1 (BIND) [PMID 16137620]; CARNMT1 (IntAct/BioGRID) [PMID 26186194, 28514442, 33961781]; CDC5L (IntAct/BioGRID) [PMID 20467437]; CDC6 (BIND) [PMID 16109380]; CLDN11 (BIND) [PMID 15924147]; CREBBP (BIND) [PMID 15829968]; CTNNB1 (BIND) [PMID 15829968]; E2F4 (BIND) [PMID 11799067, 15525513, 15782160]; EP300 (BIND) [PMID 16137620]; FOXS1 (IntAct/BioGRID) [PMID 25609649]; HMGA1 (BIND) [PMID 15924147]; JUN (BIND) [PMID 15546613]; KAT5 (BIND) [PMID 15829968]; MBD3 (BIND) [PMID 14633992]; MCM5 (BIND) [PMID 16109380]; MECP2 (BIND) [PMID 14633992]; MED1 (BIND) [PMID 16137620]; NCOA1 (BIND) [PMID 16137620]; NCOA2 (BIND) [PMID 16137620]; NCOA3 (BIND) [PMID 16137620]; OGT (BioGRID) [PMID 32994395].
LENG9 interacts with ORC1 (BIND) [PMID 16109380]; ORC2 (BIND) [PMID 15910003, 16109380]; ORC4 (BIND) [PMID 16109380]; POLR2A (BIND) [PMID 15899964]; PRNP (BioGRID) [PMID 36543142]; RBL2 (BIND) [PMID 15525513]; RUVBL1 (BIND) [PMID 15829968]; SERPINB13 (BIND) [PMID 15829968]; SP1 (BIND) [PMID 15838506]; TAF1 (BIND) [PMID 15899964, 15988478]; TBP (BIND) [PMID 16137620]; TP53 (BIND) [PMID 16009130]; TP73 (BIND) [PMID 15893728]; XRCC5 (BIND) [PMID 15910003]; ZRANB1 (BioGRID) [PMID 35944360].